pre-snoRNP complex
Homo sapiens, Gene Ontology annotations

A ribonucleoprotein complex that contains a precursor small nucleolar RNA (pre-snoRNA) and associated proteins, and forms during small nucleolar ribonucleoprotein complex (snoRNP) assembly. Pre-snoRNP complexes may contain proteins not found in the corresponding mature snoRNP complexes.

Identifier: GO:0070761
Synonyms: pre-small nucleolar ribonucleoprotein complex
Parent terms: is a ribonucleoprotein complex
Aspect: cellular component
Evidence codes: IBA biological aspect of ancestor; IDA direct assay

Genes annotated directly (7):
- PIH1D1 (PIH1 domain containing 1): part of, IDA PMID:17636026
- NOP56 (NOP56 ribonucleoprotein): part of, IDA PMID:17636026
- NUFIP1 (nuclear FMR1 interacting protein 1): part of, IDA PMID:17636026
- ZNHIT6 (zinc finger HIT-type containing 6): part of, IDA PMID:17636026; IBA
- ZNHIT3 (zinc finger HIT-type containing 3): part of, IBA
- NOP58 (NOP58 ribonucleoprotein): part of, IDA PMID:17636026
- TAF9 (TATA-box binding protein associated factor 9): part of, IDA PMID:17636026
